Organism: Homo sapiens
Source: Harmonizome dataset GeneRIF Biological Term Annotations
Set type: biological term
Association: gene-biological term associations from literature-supported statements describing functions of genes
Measurement: association by literature curation

Genes (26):
- ACE (angiotensin I converting enzyme)
- APOH (apolipoprotein H)
- ATP13A2 (ATPase cation transporting 13A2)
- BRCA1 (BRCA1 DNA repair associated)
- BRCA2 (BRCA2 DNA repair associated)
- CCR2 (C-C motif chemokine receptor 2)
- COMT (catechol-O-methyltransferase)
- CYP3A4 (cytochrome P450 family 3 subfamily A member 4)
- FAM13A (family with sequence similarity 13 member A)
- FASLG (Fas ligand)
- FMR1 (fragile X messenger ribonucleoprotein 1)
- GHRL (ghrelin and obestatin prepropeptide)
- GJA5 (gap junction protein alpha 5)
- GRK7 (G protein-coupled receptor kinase 7)
- HDAC1 (histone deacetylase 1)
- HFE (homeostatic iron regulator)
- KRAS (KRas proto-oncogene, GTPase)
- NUCB2 (nucleobindin 2)
- PARK7 (Parkinsonism associated deglycase)
- PGP (phosphoglycolate phosphatase)
- RNR2 (RNA, ribosomal 45S cluster 2)
- SIN3A (SIN3 transcription regulator family member A)
- THBD (thrombomodulin)
- VPS28 (VPS28 subunit of ESCRT-I)
- VPS4A (vacuolar protein sorting 4 homolog A)
- VPS4B (vacuolar protein sorting 4 homolog B)

Gene list: see
